ANDROGRAPHOLIDE
Homo sapiens, Probes & Drugs

Targets (7):
- TAS2R50 (taste 2 receptor member 50): agonist; biochemical pActivity 4.64
- TAS2R8 (taste 2 receptor member 8): agonist
- NR1H4 (nuclear receptor subfamily 1 group H member 4): biochemical pActivity 5.01; cellular pActivity 5.01
- FABP4 (fatty acid binding protein 4): biochemical pActivity 6.05
- REP: biochemical pActivity 4.82
- TAS2R46 (taste 2 receptor member 46): agonist; biochemical pActivity 4.89
- NFKB1 (nuclear factor kappa B subunit 1): cellular pActivity 4.3
